Organism: Rattus norvegicus
Source: Gene Ontology annotations
Aspect: biological process
Evidence codes: IBA biological aspect of ancestor; IEA electronic annotation; ISO sequence orthology

Genes annotated directly (5):
- Il12rb2 (interleukin 12 receptor subunit beta 2): involved in, IEA; ISO
- Plcb1 (phospholipase C beta 1): involved in, IEA; ISO
- Jak2 (Janus kinase 2): involved in, IEA; ISO
- Il12a (interleukin 12A): involved in, IBA; ISO
- Il12b (interleukin 12B): involved in, IBA; IEA; ISO

Genes annotated directly: involved in, ISO (4):
Il12rb1, Stat1, Stat4, Tyk2

GO term: interleukin-12-mediated signaling pathway
The series of molecular signals initiated by interleukin-12 binding to its receptor on the surface of a target cell, and ending with the regulation of a downstream cellular process, e.g. transcription.
Identifier: GO:0035722
Synonyms: IL-12-mediated signaling pathway; interleukin-12-mediated signalling pathway
Parent terms: is a cytokine-mediated signaling pathway; part of cellular response to interleukin-12
